Organism: Homo sapiens
Source: Rat Genome Database disease ontology annotations
Evidence codes: IAGP association of genotype and phenotype

Genes annotated directly (1):
- FAAP100 (FA core complex associated protein 100): IAGP from OMIM

Disease: Fanconi anemia complementation group X
A Fanconi anemia characterized by multiple pregnancy losses and offspring presenting with severe developmental and hematologic abnormalities leading to death in utero or in early life that has material basis in homozygous mutation in the FAAP100 gene on chromosome 17q25.
Identifier: DOID:9009450
Synonyms: FANCONI ANEMIA, COMPLEMENTATION GROUP 10; FANCONI ANEMIA, COMPLEMENTATION GROUP X; FANCX
Parent terms: is a autosomal recessive disease; is a Fanconi anemia
